Gene set: dna polymerase complex
Species: Homo sapiens
Database: Harmonizome dataset GO Cellular Component Annotations
Description: A protein complex that possesses DNA polymerase activity and is involved in template directed synthesis of DNA. (Gene Ontology, GO_0042575)
Link: http://amigo.geneontology.org/amigo/term/GO:0042575
Set type: cellular component
Association: gene-cellular component associations from curated gene annotations
Measurement: association by literature curation

Genes (13):
POLD1, NEXMIF, DNA2, POLE, POLE3, MAD2L2, POLG, POLD3, REV3L, CRCP, POLE2, CHRAC1, POLE4
